Disease: vitamin D-dependent rickets
Species: Xenopus tropicalis
Database: Alliance of Genome Resources disease annotations
Description: A bone development disease that is characterized by softening and weakening of the bones, hypocalcemia, high levels of parathyroid hormone and hypophosphatemia.
Identifier: DOID:0080883
Parent terms: is a bone development disease; is a rickets
Child terms with annotated genes: vitamin D-dependent rickets type 2A (1); vitamin D-dependent rickets type 1A (1); vitamin D-dependent rickets type 1B (1)
Evidence codes: IEA electronic annotation

Associated genes (2):
- cyp3a4 (cytochrome P450 family 3 subfamily A member 4, gene 1): implicated via orthology, IEA based on CYP3A4 (Hsa)
- vdr (vitamin D receptor): implicated via orthology, IEA based on vdra (Dre)

Further genes annotated to more specific terms (2):
- cyp27b1 (cytochrome P450 family 27 subfamily B member 1)
- cyp2r1 (cytochrome P450 family 2 subfamily R member 1)
